# Overweight

Organism: Homo sapiens
Source: Rat Genome Database disease ontology annotations
Further genes annotated only to more specific terms: 827
Evidence codes: EXP inferred from experiment; IAGP association of genotype and phenotype

A status with BODY WEIGHT that is above certain standard of acceptable or desirable weight. In the scale of BODY MASS INDEX, overweight is defined as having a BMI of 25.0-29.9 kg/m2. Overweight may or may not be due to increases in body fat (ADIPOSE TISSUE), hence overweight does not equal 'over fat'.

Genes annotated directly (21):
- ACSM3 (acyl-CoA synthetase medium chain family member 3): IAGP PMID:14567496
- ADCY3 (adenylate cyclase 3): IAGP from ClinVar PMID:25741868
- AMD1 (adenosylmethionine decarboxylase 1): IAGP PMID:22496743
- CFTR (CF transmembrane conductance regulator): IAGP from ClinVar PMID:12955726; IAGP from ClinVar PMID:16199547
- DDX3X (DEAD-box helicase 3 X-linked): IAGP from ClinVar PMID:25741868
- FAS (Fas cell surface death receptor): IAGP from ClinVar PMID:18948840
- FOXP1 (forkhead box P1): IAGP from ClinVar PMID:25741868
- GCK (glucokinase): IAGP from ClinVar PMID:25741868
- GNAS (GNAS complex locus): IAGP from ClinVar PMID:23884777; IAGP from ClinVar PMID:24982418
- KCNQ4 (potassium voltage-gated channel subfamily Q member 4): IAGP from ClinVar PMID:23717403
- LEPR (leptin receptor): EXP from CTD PMID:23038009
- MAPK8IP3 (mitogen-activated protein kinase 8 interacting protein 3): IAGP from ClinVar PMID:25741868
- MTHFR (methylenetetrahydrofolate reductase): IAGP from ClinVar PMID:28492532
- MYT1L (myelin transcription factor 1 like): IAGP from ClinVar PMID:25741868
- PHIP (PHIP subunit of CUL4-Ring ligase complex): IAGP from ClinVar PMID:25741868
- PRPF8 (pre-mRNA processing factor 8): IAGP from ClinVar PMID:25741868
- PTEN (phosphatase and tensin homolog): IAGP from ClinVar PMID:23161105
- SCN2A (sodium voltage-gated channel alpha subunit 2): IAGP from ClinVar PMID:25741868
- SCN8A (sodium voltage-gated channel alpha subunit 8): IAGP from ClinVar PMID:25741868
- SETD5 (SET domain containing 5): IAGP from ClinVar PMID:25741868
- VPS13B (vacuolar protein sorting 13 homolog B): IAGP from ClinVar PMID:25741868

Genes annotated directly: IAGP from ClinVar (4):
- CIC (capicua transcriptional repressor)
- CTCF (CCCTC-binding factor)
- INTU (inturned planar cell polarity protein)
- SCAPER (S-phase cyclin A associated protein in the ER)

Identifier: DOID:9002569
Parent terms: is a Body Weight
Child terms with annotated genes: obesity (844)
